Organism: Homo sapiens
Source: ChEA3 tissue library, urinary
Content: genes co-expressed with the factor in samples of this tissue

Co-expressed genes (300):
MAZ, MANEAL, IRF2BP2, ARMC5, SKOR1, MAGEF1, GPR27, FBXL19, FOXC1, WNT11, WDR24, NUBP2, KCNJ4, HOXA11, ZNF629, KIF9, H1-10, CCDC181, ADRA2C, KAZALD1, KTI12, IRF2BP1, FAM86EP, ZFTA, GFER,
FOXD1, YY1, B3GALT6, RP5-875O13.7, GPATCH3, CPO, TMEM198, HNRNPCP2, ZSWIM9, AC245100.1, HSD3BP4, RBM10, LMX1B, PA2G4P4, FAM89A, PRSS44P, CIMIP6, HSD3BP5, TMEM200C, RBBP4P1, AC010980.2, IK, ZNF205, EXO5, LRP3,
TAF5L, ADAT3, ZNF316, ARMH1, FOXO6, RP11-550I24.3, TMEM18, EFNA2, CTB-50L17.10, ZNRF2P1, FAM171A2, RPL23AP32, IFT70B, SUV39H1, GPSM1, HES4, HOXD11, GNRHR, MBD3, CHTOP, ARHGAP39, TMED11P, RNF126, SCAF1, TELO2,
SAMD11, FAM184B, ZNF787, EDC4, PRMT2IP, TEX14BP, DPPA2P3, DAGLA, RP11-553K23.2, IFT70A, RP11-755J8.1, PAGR1, POLD1, COL6A4P2, ERICH2, TIGD5, TLCD4-RWDD3, DPF1, PHF13, HOXA10, KHSRP, NLRP11, SNRPCP3, TRIM28, EMILIN3,
ISL2, RPL32P9, SIX5, PELP1, RP11-429P3.2, CNNM3, NDUFAF4P3, RBM42, TMED10P2, ANKRD63, IQCC, NR2F6, STPG2, MRPS2, EEF1A1P9, PRR12, ENPP7P10, LRRC47, NPM1P33, NPHP3-ACAD11, AMH, MRFAP1L1, SURF6, RPL23AP25, TMEM201,
HMX1, AC073464.11, BRD3, STK11, PRR13P1, SETD1A, FRAT1, GRIN3B, NELFA, CCDC28B, MTATP8P2, MAPK8IP2, BEST4, PANK4, AC009948.7, MTA1, FBRSL1, PARS2, WIZ, RPL23AP18, THAP3, EDC3, LYPD8, RAVER1, PRMT6,
ZBTB49, CASKIN1, BAHD1, FTCDNL1, CDK2, RP11-345F18.1, RPS15, GRAMD1A, USP11, BCL7C, CYP4F32P, POLRMT, LRFN1, ZNF512B, PDCL3P4, CD101, RGS9BP, PRRT4, PLGLB2, STRN4, CBX2, RHBDD3, SF3A2, TMEM128, DDX54,
TOMM40, CENPS-CORT, SUGT1P2, DIPK1B, SSBP4, AC068134.10, JMJD8, PRCC, TUBA4B, RP11-815J4.6, RP4-665N4.4, NAF1, SDK2, ZBTB45, RP5-1065J22.4, TCF3, ZNF282, NEURL4, RP11-50D9.1, CAPN15, PRPF31, TSEN54, ZNF428, DNASE1L2, PPIEL,
ABHD17A, RP11-894J14.5, TBL3, CH17-385C13.2, RPL7L1P1, GXYLT1P4, CFAP210, PAK4, RECQL4, TYW3, E2F1, PPP1R9B, SMIM45, LRRC24, KCNG3, RPL13AP7, C3orf85, CSNK1G2, RP11-480I12.9, RP11-335G20.7, LEF1, LLGL1, HNRNPA1L2, ARHGDIA, KRT8P12,
GFOD3P, TSSK2, VPS51, CENPV, KDM4D, BLOC1S4, CENPBD1P, NPAS1, RPL7AP15, CEP131, FAM86JP, RP11-553P9.1, SYT14P1, FAM228A, SPSB4, CDX2, RPL23AP49, RPL13AP25, MNX1, ZBTB12, MAP1S, RP13-512J5.1, SART1, FMN2, DCLRE1B,
MYL6B, INTS12, MDC1, EN2, ACBD6, FAAHP1, ZNHIT2, NKX3-2, ANKRD20A17P, GTPBP3, SAMD1, MTX1, FKBP4, ALG1L2, FOXB1, CERS1, SEPTIN14P19, MRPL36, ADGRL1, TMEM121, MAP3K10, BRINP3, RP11-435F17.3, PRMT5, SEPTIN14P4,
DUS3L, SPNS1, MAP9, POMGNT2, ZNF837, PAQR6, CHERP, C1orf35, RNF166, CDT1, DHX30, CPLANE2, TARDBP, LOC440461, RP11-113C12.4, BAHCC1, CFAP20, ZNF579, CH17-478G19.2, RP11-420J11.1, U2AF2, EPHA8, MSTN, DOT1L, RP11-141C7.5

Transcription factor: FOXD2 (forkhead box D2)
